# ZNF587B (zinc finger protein 587B)

Organism: Homo sapiens
Source: ChEA3 tissue library, upper GI
Content: genes co-expressed with the factor in samples of this tissue

Co-expressed genes (300):
RP11-366I13.3, MSTN, RP11-79P5.10, RP11-494K3.2, RP5-837I24.5, HPR, HMGB3P22, RP11-543E8.2, GOLGA8VP, RP11-366M4.11, AC012066.1, MIDN, CTA-85E5.6, ATP5F1AP2, SYPL2, AC243756.1, TPSAB1, WASL, RP11-114H23.3, H2AC7, TPSB2, C2orf42, RP11-198M15.1, ABC13-47488600E17.1, ZNF209P,
KRT8P30, NUDT19P5, IGHV3OR16-13, SLC27A1, ELL3, RP11-557J10.3, LONRF2P2, CTB-187L3.1, RP11-341D18.5, GTF2IP3, AC027612.4, RP11-259G18.1, CEACAM3, RPRD2, CH17-60O17.7, DPH3P1, HNRNPMP1, SYCE1, FRG1FP, RPL3P1, AC005795.1, SLC25A1P5, ADAM8, CTC-429P9.4, PANX2,
PBX2P1, VSIG8, RP13-383K5.4, PCDHB9, RP5-875O13.7, RP1-47A17.1, TMPRSS6, CTD-2370N5.3, PIM2, ZKSCAN5, TMEM217, MAPK13, F5, RP11-10G12.2, RP11-941H19.1, SSTR1, OPRL1, RP11-51L5.7, RP11-33B1.1, POU3F4, ZNF876P, JRK, CIBAR1P1, RPL18AP8, PPP1R21,
PROCA1, RPL12P42, ACSM6, INSL3, IL6STP1, IFNLR1, TNFRSF17, ASB1, IGKV1-9, MMP24OS, PPIAL4E, SLC16A4, EEF1A1P12, TATDN2P2, DNASE1L2, NEURL2, ALPK3, TMEM94, ADRB2, ZCCHC7, H4C16, GATA2, KDM7A, H4C5, G0S2,
IGHD, PCDHGC4, RP11-152F13.13, PDILT, DENND11, GDF9, AC007192.4, ZGPAT, GFI1, RP3-468K18.7, GCDH, THOP1, RPL12P8, CLDN20, SLC2A3P1, ZBTB43, FAM133DP, INSIG1, TPM3P6, SRP68, ZNF75BP, MAST1, BEND3, DCAF13P3, RPL6P27,
CA2, ZNF432, LARP4, ZNF57, RDH12, AGGF1P3, PEX11G, ALDOC, CCR9, GNB5, PRUNE1, LDHAP2, CCDC85C, RPL12P9, YKT6, ETDB, AL022578.1, SNX18P14, RP11-460N20.4, HMGB3P31, TMEM97P1, RSL24D1P1, HAUS6P3, ASCL4, PEBP4,
AL772307.1, CNTF, ENPP7P11, RP11-343C2.10, MED8, RP11-428P16.2, SPN, TFCP2L1, TEX2, IGHV3-23, RPL5P9, RP11-209M4.1, TP53TG3C, SLC22A13, TMED5, DDX11L2, RP11-452D2.1, SLC45A3, TNPO1P2, TAGLN2P1, DDX43P1, FHP1, XPO6P1, HERC1, AL513122.1,
COL6A5, UBASH3A, CASTOR2, MYRIP, FAM43B, H2BC6, RP11-473P24.2, RPL7P46, FCHSD1, MAGEL2, AC009487.6, KLRC4, STAG3L1, MGAT5, RNF128, RP11-497H16.8, CBX6, SLC5A5, TRIM25, CTD-2561J22.2, FUCA2, TNPO1P3, RP11-453N18.1, RGPD8, ACTG1P12,
AP3M2, AC007041.2, FTCD, FBXL13, CMTM4, CHST2, PSD4, SEPTIN14P19, RP11-305M3.2, MCTP1, H2AC13, AL023806.1, CH17-385C13.2, AKAP5, KIAA1958, JADE2, SCN1A, UGT1A8, DTNBP1, AL135787.1, RP11-621K7.1, SOWAHB, AHR, PCTP, UQCRFS1P1,
CPT2, RPL21P23, RPS10-NUDT3, ACOT1, RP1-181J22.1, TPSD1, RP11-569G9.7, RECQL, B3GALT5, UTY, EXOSC3P1, MFSD1, CTA-313A17.3, FIGNL2, ELK4, TMUB2, FAR2P4, NLRP10, PPP1R18, LRP4, ZNF71, PTGER4, TNPO2, ANKRD7, AC009299.5,
GMPR2, ZNF460, CT62, TAF12, RP11-758I14.3, FEM1B, RIPK1, CDKN2AIP, ZMYND19, TMEM86B, ZBTB2, SPPL2B, FO538757.1, TAS2R30, C2CD4B, UST, RPL23AP77, UCP3, PRAM1, TBC1D13, ZNF184, SPATA31H1, TRIM60P16, HAL, ABHD17C,
BRD7P5, CCL16, SPTB, ORAI3, H1-2, MGAT4EP, EIF2AK3, AC079922.2, SNX18P24, FOXA3, MEPCE, RASL11A, NEO1, SLC27A3, RHPN2, RASL10B, RP11-162G10.1, LCN10, ZNF816-ZNF321P, STK16, VPS13A, TIMM23B, PON1, RPL35AP33, ADCY6
